# PMC2722767__F3

Organism: Homo sapiens
Source: Harmonizome dataset PFOCR Pathway Figure Associations 2023
Set type: pathway

Application of SysPTM tools (Pathway Figure Optical Character Recognition, )

Genes (9):
APC, CER1, NLK, PROC, ROCK2, SMAD3, SMAD4, WIF1, WNT11

Study: PMC2722767
Link: https://pfocr.wikipathways.org/figures/PMC2722767__F3.html
